Organism: Xenopus laevis
Source: Gene Ontology annotations
Aspect: molecular function
Evidence codes: IEA electronic annotation

Genes annotated directly (1):
- galm.L: enables, IEA

GO term: aldose 1-epimerase activity
Catalysis of the reaction: alpha-D-glucose = beta-D-glucose. Also acts on L-arabinose, D-xylose, D-galactose, maltose and lactose.
Identifier: GO:0004034
Parent terms: is a racemase and epimerase activity, acting on carbohydrates and derivatives
